Set: Post-Traumatic Stress Disorder
Species: Homo sapiens
Database: Harmonizome dataset DisGeNET Gene-Disease Associations
Description: A class of traumatic stress disorders with symptoms that last more than one month. There are various forms of post-traumatic stress disorder, depending on the time of onset and the duration of these stress symptoms. In the acute form, the duration of the symptoms is between 1 to 3 months. In the chronic form, symptoms last more than 3 months. With delayed onset, symptoms develop more than 6 months after the traumatic event.. A class of traumatic stress disorders with symptoms that last more than one month. There are various forms of post-traumatic stress disorder, depending on the time of onset and the duration of these stress symptoms. In the acute form, the duration of the symptoms is between 1 to 3 months. In the chronic form, symptoms last more than 3 months. With delayed onset, symptoms develop more than 6 months after the traumatic event (MeSH).|An anxiety disorder precipitated by an experience of intense fear or horror while exposed to a traumatic (especially life-threatening) event. The disorder is characterized by intrusive recurring thoughts or images of the traumatic event; avoidance of anything associated with the event; a state of hyperarousal and diminished emotional responsiveness. These symptoms are present for at least one month and the disorder is usually long-term.|An anxiety disease which results from a traumatic experience that results in psychological trauma. (Experimental Factor Ontology, EFO_0001358)
Link: https://www.disgenet.org/browser/0/1/0/C0038436
Set type: disease
Association: gene-disease associations curated from genetic association studies
Measurement: genetic association by data aggregation from genome-wide association and other genetic association studies

Genes (389):
ACE, ACP3, ACSM3, ACTB, ADCY8, ADCYAP1, ADCYAP1R1, ADIPOQ, ADIPOR2, ADRA2B, ADRB2, AGO2, ALOX12, ALOX15, AMY1A, AMY1B, AMY1C, ANGPT2, ANK3, ANKK1, ANKRD55, APLN, APOB, APOE, ARRB2,
ARSD, ARSI, ASAP1, ASAP2, ATF7IP, ATXN2, AVP, B3GAT1, BAG3, BAX, BCHE, BCL2, BCS1L, BDNF, BECN1, BRCA1, C1QL1, CACNA1C, CALM1, CALR, CAMK2G, CANX, CAPS, CASP12, CASP9,
CAT, CAVIN2, CBL, CCHCR1, CCK, CCL13, CCL16, CCL17, CCL2, CCL3, CCL4, CCL4L1, CCL4L2, CD160, CDK4, CELA2A, CFP, CHPT1, CHRNA4, CHRNA5, CHRNB4, CLOCK, CNR1, CNTN3, COMT,
COPE, CORT, CPAP, CPT1B, CREB1, CRH, CRHR1, CRHR2, CRP, CSF3, CSTA, CTNNB1, CX3CR1, CYRIB, DBH, DBT, DHDDS, DHRS9, DICER1, DLG4, DNASE1L3, DNMT1, DOCK2, DPYD, DPYS,
DRD1, DRD2, DRD3, DRD4, DST, DTNBP1, DUSP2, EBPL, EDEM1, EGR3, EIF2AK3, ELANE, ELK3, ENDOU, ENPEP, EP300, EPHB2, ERAL1, ERBB4, ERN1, ESR1, ETFA, ETV3, EXOSC6, F8,
FAAH, FABP3, FGF2, FGF9, FGFR3, FKBP4, FKBP5, FLT4, FMN2, FMR1, FST, FUS, FXYD1, GABRB3, GAD1, GAL, GAPDH, GC, GCLC, GDNF, GFAP, GHRL, GHSR, GPX1, GRIN2A,
GRM2, GRM5, GSR, GSS, GZMB, HBEGF, HCN1, HCRT, HCRTR1, HDAC4, HGS, HIF1A, HLA-B, HLA-C, HLA-DPB1, HLA-DQA1, HLA-DQB1, HLA-DRB1, HMOX1, HSP90AA1, HSPA5, HTR1A, HTR2A, HTR2C, HTR3A,
ICAM1, IDS, IFNG, IGF1, IGFBP2, IL10, IL12B, IL15, IL18, IL1B, IL1RN, IL2, IL33, IL4, IL6, IMPACT, INO80C, INSRR, IRF6, ITK, KL, KLF6, KRT7, LEP, LHX2,
LINC02210-CRHR1, LMNA, LPP, LRP1, LTBP3, LY6E, LYZ, MAN2C1, MAOA, MAP3K10, MAP3K5, MAPK1, MAPK3, MARCHF11, MBP, MCIDAS, MDM2, MECP2, MET, MFGE8, MOCOS, MPI, MPST, MRPS30, MSTO1,
MT-ATP8, MT-CO2, MT-ND5, MTPAP, MUC1, MZB1, NARS1, NFATC4, NFKB1, NGF, NHS, NLGN1, NOL3, NOS1, NOS1AP, NOTCH1, NOTCH3, NPPA, NPS, NPSR1, NPY, NR3C1, NR3C2, NRG1, NTF4,
NTRK2, OGN, OPN1SW, OPRK1, OPRL1, OPRM1, OR11L1, OR2L13, OXTR, P2RX3, P2RX7, PAG1, PAPOLA, PARP1, PCSK9, PDAP1, PDE4A, PDIA3, PDSS1, PDZD8, PHLDA2, PKD2L1, PMAIP1, PNN, PNOC,
POMC, PON1, POR, POTEF, PPARA, PPM1F, PPP1R3B, PPP1R3C, PRDX1, PRKCA, PRKN, PRTFDC1, PSD, PSMG1, PTGDS, PTGS2, PTPN4, PTS, REG3A, REM1, REN, RGS2, RIN1, RMDN1, RMDN2,
RMDN3, RORA, RPS19, RPS6, RRS1, RTN4, S100A10, SCGB1A1, SCLY, SELENBP1, SEPHS1, SET, SETD2, SGK1, SHANK1, SHBG, SIGMAR1, SIRT1, SKA2, SLC18A2, SLC1A1, SLC22A3, SLC26A4, SLC2A1, SLC6A1,
SLC6A3, SLC6A4, SMCP, SMS, SMUG1, SNAP25, SNCA, SNRPD1, SOD1, SPNS1, SRD5A2, SRM, SRPX, SRR, SRSF8, STAT3, STAT5B, STMN1, SYBU, SYNM, TAC1, TACR1, TAL1, TBC1D2, TBX21,
TBX4, TDO2, TERT, TH, TIA1, TLE2, TLL1, TLR4, TLR8, TNF, TNFRSF10C, TNFRSF1A, TP53, TP63, TP73, TPH1, TPH2, TRIT1, TSC22D3, TSPO, TUSC2, TYRO3, UGCG, VCAM1, VDR,
VIP, VIPR2, VPS51, WASF1, WASF2, WDHD1, WFS1, WWC1, XIAP, YY1, ZBP1, ZC4H2, ZCCHC10, ZFP57
